# Dmel\CG3995 (bedwarfed)

Organism: Drosophila melanogaster
Source: TFLink, small- and large-scale evidence

Targets (269):
CG10802, CG5013, CG42497, wol, CG32428-RA, CG4313, CG34288, Dh44, Hacl, CG10418, Herp, PGAP1, IKKepsilon, Dci, CG8526, yem, CrebB, eIF3m, CG6833, IKKbeta, ND-MWFE, ey, 4E-T, slo, wfs1,
rtv, Fem-1, mRpL9, U4-U6-60K, Nf-YA, Usp12-46, Srg3, TTLL4B, Lar, Scm, CG9921, CG31998, CG4768, Plp, EMC3, Rbcn-3B, CG30349, Ide, RtGEF, CG4686, CG8323, TppII, ras, Ppcdc, Dmtn,
alien, CG5478, CG42496, Dlic, mRpL37, CG5757, CG6547-RA, Scgalpha, kat80, psidin, Cap-H2-RB, CG7029, CIAPIN1, nej, Ppox, RecQ5, Not1, Nt5c, CG8405, CG7564, unc-13, La, Edem1, CG32700, tlk-RC,
CG1622, SF1-RA, cv, ema, Rala, Hmbs, osi, Stam, Spn88Eb, dpr5, eIF4G1, dlp, CG32782-RC, EMC1, Try29F, Asx, Rpt2, Zaf1, Tlk, neb, HSPC300, Tim10, CG11777-RA, CG9427, CG3163,
cpa, sw, nero, Pep, myo, usp, RecQ5-RB, CG4455, Actbeta, CG7044, CG10324, Caf1-105-RA, CG3309, CenG1A, unc-13-RB, CCHa1-R, CG6001, CG15118, Top1, Syx16, isoQC, CG10804, chif, her, CG7878,
Pak, sstn, Dpy-30L1, CG11247, CG15098, Top2, pen-2, Echs1, Mdh1, Rab10, aurB, barc, CG10026, Cubn2, CG32016-RC, CG1024, CG9467, XRCC1, r, Not1-RE, shg, Rme-8-RA, CG1764, Sin1, Aats-gly-RB,
PIG-L, Trpgamma, Caf1-105, Cbp20, CCT3, CG17068, Tpr2, HERC2, Arl1, PlexB, DCTN1-p150, RhoBTB, TM9SF3, Tbc1d22, neur, Taf7, Dus3, mRpS23, CG18476, CG13599, CaMKI, Utx, CG12379, CG11771, Cnot4,
P58IPK, CG8155, rumi, l(3)07882, zfh2, aurA, CG1910, 1, ssp2, mthl2, CG2211, drpr, Meics, CG31367-RA, brm, tay, Nup133, CG31122, Polr2H, TfIIFalpha, CG4572, Sox102F, CG42724, Arp3, hyx,
CG32428, l(3)L1231, Cyp1, D12, HUWE1, pr, SF1, Nxf3, CG8319, CG34376, eIF3c, PolA2, CG11779-RA, MED7, Arf6, msk, CG31064-RE, squ, Rbp1, Rrp45, Ote, Hyls1, Rpn1, anne, Bet3,
tweek, CG11779-RB, CG10286, CG31678, CG5510, CG14130, CG31064, Nemp, alpha-Man-Ib, l(2)gl, Aef1, Mau2, CG14711, CG31998-RA, CG15083, Fdx1, CG15111, Ggt-1, blp, UQCR-C2, Pdhb, CG11777, Arl4, mus201, gpp,
mip130, Prosalpha4, Rme-8, grp, stx, Cap-H2, wal, CCT8, GlyRS, CG5292, unc-13-RC, CG13197, CG11779, MagR, CG17385, r2d2, Cpsf160, Su(H), PMCA
